Organism: Homo sapiens
Source: Enrichr
Each entry lists genes read from a pathway figure of a published paper.

PMC2276649 F8: GSK3B, PLK3, ATM, CDC25A, ATR
PMC2277216 F1: MYD88, IRF5, IRF3, IRF8, TLR9, IRAK4, IRF7, TLR7
PMC3390632 F1: COQ5, COQ2, COG7, COG5, COG3, CRH, COG2
PMC6771966 F1: MAVS, TBK1, IRF3, IFNG, CGAS, IRF7
PMC2288663 F6: PCNA, ERCC1, TF, TRF, CPD, XPA, XPC
PMC2291030 F3: EGF, STAT3, SRF, PLCG1, HRAS, GRB2, ELK1
PMC2291295 F2: EGF, BAD, HGF, NGF, EGFR
PMC230332 F7: SMAD3, SMAD2, BMPR2, SMAD5, BMP2, SMAD1, BMP7
PMC2330230 F9: CREB1, APC, HDAC1, EGFR, NOTO
PMC2346559 F1: CBS, BHMT, MGA, MTHFR, GNMT
PMC2360352 F1: BAD, PTEN, MET, MTOR, EGFR
PMC3645738 F4: WFS1, NUCB1, TRAF2, ATF6, ATF4
PMC2364238 F1: SMAD3, SMAD2, TF, SMAD4, TRF, CP, SMAD7, SMAD6
PMC2366099 F1: MTRR, CBS, BHMT, PON1, TCN2, MTHFR, MTR
PMC4397421 F1: CARD11, MYD88, IK, TRAF6, BCL10, BIRC2, PTS
PMC2373983 F1: IRF1, STAT2, IRF9, GBP1, ISG15, IFNAR1, IFNAR2
PMC6620681 F1: NNMT, NAMPT, QPRT, NAPRT, ACMSD
PMC2374589 F1: ENDOG, CASP9, DIABLO, HTRA2, BID
PMC2383925 F9: EGF, BCL2, BRAF, KRAS, MMP9, USF2, FGFR2
PMC2384123 F8: CCL5, MMP9, EIF4E, MTOR, CCR5
PMC3131208 F2: POLB, DLG1, CDK6, CDK4, RANBP1, SRF
PMC2387183 F4: BMP2, FOSB, ID2, ID4, IGF1, SMAD6
PMC2391069 F1: TG, DGAT2, DGAT1, PDK1, FOXO1, PDK2, APOB
PMC6441546 F4: GAMT, GAA, MTHFR, MTR, SLC19A1, AS3MT
PMC2394714 F10: TGFB1, SMAD3, SMAD2, SRC, SMAD4, EGFR
PMC6544834 F1: BAP1, NF2, TP53, PTEN, EZH2, MDM2
PMC2396219 F2: PPARA, IRS1, RHEB, BAD, TSC2, TSC1, MTOR, MDM2
PMC2396493 F1: IGFBP3, AKT1, PTEN, IGF1, RICTOR, PDK1, MTOR
PMC2405801 F2: ATF2, EGF, RAC1, GRB2, ELK1, TYR, EGFR, CDC42
PMC2408969 F8: APC, UBC, MAL, CUL1, RBX1-PS, RBX1, SKP1, CDC20
PMC2410298 F1: TLR2, TLR1, MAVS, TLR9, TLR7, TLR6, TLR4, TLR3
PMC2423292 F6: NOTCH1, MSI1, HES1, DKK3, NUMB
PMC2939308 F1: SP1, CDK4, PTEN, MBP, SOX10, NTS, C3
PMC4280834 F2: DPH1, DPH2, DPH3, DPH5, DPH6, DPH7
PMC2427358 F8: BAD, TRADD, FADD, TNF, TRAF2, BID
PMC7551072 F1: CBS, BHMT, MAT2A, MTHFR, MMUT, DHFR
PMC2430594 F1: PCNA, POLE, MPG, XRCC1, ATM, AGT, ATR
PMC2435243 F9: SMAD3, RHO, CCN2, LPA, CDC42, C3
PMC2442829 F1: RHEB, PTEN, TSC2, PDK1, MTOR
PMC3458425 F6: EGR1, YY1, CREB1, CDK5, SV2B

Collection: PFOCR Pathways 2023
